cone-rod dystrophy 20
Drosophila melanogaster, Alliance of Genome Resources disease annotations

A cone-rod dystrophy that has material basis in homozygous or compound heterozygous mutation in the POC1B gene on chromosome 12q21.

Identifier: DOID:0111026
Synonyms: CORD 20; CORD20; POC1B-RELATED CONDITION; POC1B-RELATED DISORDERS
Parent terms: is a cone-rod dystrophy; is a retinitis pigmentosa
Evidence codes: IEA electronic annotation

Associated genes (1):
- Poc1 (Proteome of centrioles 1): implicated via orthology, IEA based on POC1B (Hsa)
